Transcription factor: FOXM1 (forkhead box M1)
Species: Homo sapiens
Database: ChEA3 tissue library, breast
Content: genes co-expressed with the factor in samples of this tissue

Co-expressed genes (300):
RAD54L, PLK1, CDCA5, TPX2, CDCA3, CDCA8, KIF4A, CENPO, MYBL2, KIFC1, TROAP, SSRP1, KIF18B, KIF20A, TCF19, KIF2C, ESPL1, SACK1D, BUB1B, NCAPH, HASPIN, INCENP, KIF23, STIL, SPAG5,
ARHGAP11A, CDC20, TEAD4, CEP55, LMNB2, ASF1B, SKA3, KNSTRN, E2F1, CCNB2, AURKB, FEN1, BUB1, MCM3, LMNB1, SUV39H1, UHRF1, MKI67, NCAPD2, GTSE1, PRC1, CENPA, CKS1B, MCM4, NCAPD3,
PIMREG, CIT, CDC25A, RRM2, E2F8, CCNF, CCNB1, TTK, AURKA, TFDP1, PLK4, NUSAP1, C4orf46, RAD51AP1, NCAPG2, MCM2, DEPDC1, DTL, UBE2C, TK1, TUBA1B, RUMY2, CCNA2, PSRC1, NSD2,
POC1A, RACGAP1, ANLN, ZWINT, MELK, HJURP, RFC4, CDCA2, KIF11, DLGAP5, PHF19, TUBG1, FANCG, BORA, TYMS, SPINDOC, RNF26, NEMP1, PBK, CKAP5, CHAF1A, GINS1, ERCC6L, MASTL, WDR62,
ORC1, CDC45, DNMT1, SMC2, H2AZ2, DEPDC1B, RMI1, RHNO1, TUBB, POLD2, NDC80, CKAP2, NUF2, CDC25C, CCDC86, SMC4, NCAPG, CDK2, CENPN, MRPL37, BIRC5, HDGF, CDK1, XRCC6, SAE1,
NDC1, TICRR, RRM1, CIP2A, DNAAF5, CDC7, MCM7, SCML2, KIF15, PAICS, TOP2A, HNRNPUL1, OIP5, TTI1, DONSON, MSH2, GAS2L3, TMPO, RNASEH2A, MAD2L1, PRIM2, PCNA, H2AZ1, MCM6, CKAP2L,
STIP1, DTYMK, ZBTB12, CEP85, CENPI, CDKN3, TRAIP, BANF1, NUP188, CDCA7, EIF5A, CKS2, TUBA1C, USP39, RFC2, IRAK1, XPO5, C5orf34, GGH, NEK2, RFWD3, KIF18A, YBX1, ANP32E, CTPS1,
MTFP1, PTBP1, CSE1L, PARPBP, RFC3, TIMELESS, NUP153, UTP4, FANCA, MTFR2, SHCBP1, SNRPC, UNG, BCL2L12, HMGN2, MDC1, NUCLEOLIN, DNAJC9, RCC1, TUBGCP3, PPIL1, DIAPH3, PPIH, EXO1, ZIC2,
POLA2, SASS6, LRR1, GMNN, TOPBP1, CHEK1, KIF24, GPRIN1, PTTG1, NUP62, PFN1, FBXO5, YWHAE, CENPF, SKP2, CHAMP1, NUP205, FASTKD4, DPH2, FANCC, WDR5, PPP2R5D, TOMM34, RBL1, PRPF8,
FANCI, SGO1, CCDC77, MTHFD1, HYLS1, LSM2, TIMCC, IMMT, SEPHS1, MSH6, FKBPL, MCM5, PSMC3IP, SLBP, IPO5, CCT3, WDHD1, DHFR, WDR76, TMEM177, E2F2, ALYREF, ASS1P12, TACC3, H2AX,
TOMM40, PRMT5, PARS2, CHCHD3, GEMIN4, GPSM2, USP1, POLE2, RRP36, GAPDH, PKMYT1, MAPRE1, SNRNP40, POLA1, NOLC1, HNRNPAB, CHCHD4, CENPM, NEIL3, HMGB2, SF3A3, AC073415.2, ECT2, GANAB, ERI1,
LBR, DDX12P, ICMT, RAD18, CDK4, MCMBP, SUV39H2, RAD54B, MRPS2, TP53, KPNA2, ESCO2, PSMD2, UBE2T, HSP90AB1, IQGAP3, GMPS, PRIM1, HMMR, PARP2, ACTL6A, ASPM, PARP1, FIGNL1, LARP1
